GO term: lateral line development
Species: Danio rerio
Database: Gene Ontology annotations
Description: The process whose specific outcome is the progression of the lateral line over time, from its formation to the mature structure. The lateral line consists of small sensory patches (neuromasts) located superficially on the skin or just under the skin in fluid-filled canals on the head and body of all fishes and most amphibians. The lateral line develops from cranial ectodermal placodes situated behind the ear and between the eye and ear.
Identifier: GO:0048882
Synonyms: LL development
Parent terms: is a tissue development; is a animal gross anatomical part developmental process; part of lateral line system development
Child terms with annotated genes: neuromast primordium migration (18); neuromast development (59); anterior lateral line development (7); posterior lateral line development (49)
Aspect: biological process
Evidence codes: IEP expression pattern; IMP mutant phenotype

Genes annotated directly (4):
- eif3ha (eukaryotic translation initiation factor 3, subunit H, a): acts upstream of or within, IMP PMID:20503360
- erbb3b (erb-b2 receptor tyrosine kinase 3b): acts upstream of or within, IMP PMID:9007244
- ntrk2b (neurotrophic tyrosine kinase, receptor, type 2b): acts upstream of or within, IMP PMID:25751404
- tmc2a (transmembrane channel-like 2a): involved in, IEP PMID:25114259

Further genes annotated to more specific terms (84):
rspo3, scrib, cav1, atp6v0d1, s1pr2, dcdc2b, slc26a2, atoh1a, kif3b, lmln, esr1, prox1a, vangl2, mib1, atp11a, irf7, gnb1a, shtn1, src, ocrl, abhd12, ybx1, otofb, gria2a, hdac3,
wnt5b, neurog1, abcb6a, insm1a, slc33a2, anos1b, dkk1a, lef1, gmds, f11r.1, epcam, hoxb8a, pcsk5a, tomt, stat3, apc, shtn3, pho, cgnb, rgs18, hmx2, shroom3, phf8, llgl1, anos1a,
fgf3, kif15, irx4a, itchb, slc12a5b, tmem132e, cd9b, htt, smpx, lbx2, tnfrsf19, smad5, hmx3a, lhfpl5b, llgl2, ackr3a, mcoln1b, neurod1, tmc2b, atp2b1a, hcn1, lrp5, slc4a2b, adarb1a, slc44a4,
gpr156, mcoln1a, yap1, cib2, ext2, top2b, trrap, lpar2b, fgfr1a
